Organism: Sus scrofa
Source: Gene Ontology annotations
Aspect: biological process
Evidence codes: IBA biological aspect of ancestor; IEA electronic annotation; ISS sequence or structural similarity

Genes annotated directly (3):
- GJA1 (gap junction protein alpha 1): involved in, IEA; ISS
- EPYC (epiphycan): involved in, IBA
- BGLAP: involved in, IEA; IBA

Genes annotated directly: involved in, IEA (15):
P3H1, LRP5, RARG, BMP2, CCN4, PLS3, BMPR1B, PPIB, SH3PXD2B, BMP6, SLC10A7, SULF1, VKORC1, SULF2, WNT1

Further genes annotated to more specific terms (39):
ACTN3 ADAMTS12 ADAMTS7 ATF2 CCDC154 CER1 CYP26B1 DDR2 DLX5 EVC FGFR3 FOXC1 FREM1 IFITM5 INPPL1 LEP LEPR LOC102158609 LRRC17 LTF MEF2C MMP13 NEUROG1 NPPC NPR2
P2RX5 PHOSPHO1 PITX2 PLXNB1 PTPRC RAB23 RHOA RYR1 SBDS SEMA4D SFRP4 SOX9 TIFAB TWIST1

GO term: bone development
The process whose specific outcome is the progression of bone over time, from its formation to the mature structure. Bone is the hard skeletal connective tissue consisting of both mineral and cellular components.
Identifier: GO:0060348
Parent terms: is a animal organ development; part of skeletal system development
Child terms with annotated genes: deltoid tuberosity development (1); bone marrow development (4); bone morphogenesis (25); bone maturation (9); bone cell development (1); bone growth (10)
